# MSL5

Organism: Saccharomyces cerevisiae
Source: YeastEnrichr library PPI Hubs BioGRID 2018
Set type: interaction partners of the named gene

Genes (58):
APL1, ASG1, BRE5, CCR4, CDC33, CMR1, CRM1, DED1, DHH1, EBS1, ECM16, ENT1, GIS2, HEK2, ISW1, KAR5, LSM12, LUC7, MER1, MLH1, MSL5, MUD1, MUD2, NAM8, NOP14,
NPL3, PAB1, PAP2, PAT1, PBP1, PRP22, PRP39, PRP40, PRP42, PRP43, SET2, SKY1, SMB1, SMD1, SMD2, SMD3, SMY2, SNP1, SNU56, SNU71, SSB2, STO1, SWI1, SYH1, TIF4631,
TIF4632, TOR1, UBP3, VAM6, WHI3, XRN1, YHC1, YRA1
